hyp7
Caenorhabditis elegans, WormBase anatomy annotations

Postembryonic large hypodermal syncytium

Identifier: WBbt:0004652
Parent terms: is a hyp7 precursor cell

Genes expressed here (1):
- lon-3 (Cuticle collagen lon-3): WBPaper00005272
